Disease: autosomal recessive distal hereditary motor neuronopathy 10
Species: Rattus norvegicus
Database: Alliance of Genome Resources disease annotations
Description: An autosomal recessive distal hereditary motor neuronopathy characterized by distal muscle weakness and atrophy predominantly affecting the lower limbs and resulting in gait abnormalities and that has material basis in homozygous or compound heterozygous mutation in the VRK1 gene on chromosome 14q32.
Identifier: DOID:0081429
Synonyms: distal hereditary motor neuropathy, autosomal recessive 10; HMNR10; VRK1-related motor neuron disease
Parent terms: is a autosomal recessive distal hereditary motor neuronopathy
Evidence codes: IEA electronic annotation

Associated genes (1):
- Vrk1 (VRK serine/threonine kinase 1): implicated via orthology, IEA based on VRK1 (Hsa)
